# SNAI2 (snail family transcriptional repressor 2)

Organism: Homo sapiens
Source: ChIP-Atlas target genes
Method: ChIP-seq peaks within 1 kb of the transcription start site, averaged over public experiments; at most 1,000 genes are listed

Genes ranked by mean peak score (1000):
NOMO2, CRELD1, TDRKH, NOMO3, SLC35F1, ZMIZ2, UBXN2B, SEC23B, SCAMP2, TXNDC12, BTF3L4, NFATC4, TAF3, NPEPPS, SSX2IP, SERPINB8, KLHL7, COQ7, TRMT44, ACOX3, LRRC8B, MGRN1, REPIN1, FBP1, RBPJ,
KLHDC4, ZNF367, AKTIP, ATG4D, MCM9, C7orf57, SUSD4, EHD1, RWDD2A, PGM3, RIOK1, CAGE1, QTGAL, RPL18A, TRAPPC9, ZSCAN16, GRHL3, PHLPP2, CYSTM1, WRAP73, CTXN2, ZNF225, NELFA, CAST, MYEF2,
LANCL2, BICDL1, KSR2, ARL4A, NOMO1, STRBP, LSR, SRP19, MYO5B, TSTD1, DAG1, CLDN7, MESP1, UCP2, BIRC3, ZFYVE28, CFAP99, TMEM129, TACC3, HSPA4L, EXOC6, NUDT14, LIMA1, FA2H, SFT2D2,
ZFHX2, PRKAB1, SEC11C, GAS2L3, SORT1, CAAP1, MIEF2, ARID3B, ADPRS, MAP1S, FIG4, AK9, TM7SF3, DDRGK1, SLC9A7, RBM33, PCYOX1L, EGLN1, COBLL1, SLC25A51, TJP2, MRPS17, ZNF48, TDRD7, URGCP,
UBE2D4, KRT80, LIPG, MMP15, TMEM82, SLC68A1, VSIR, RAB3IP, MAN2A2, SLC22A23, GCA, PSTK, SCAI, JADE1, TTC13, MAL2, MTUS1, TUFT1, ZSCAN25, CCDC30, UACA, FGF9, BSPRY, MYH11, GLRB,
THEM6, ATP6V1C2, SPRING1, RNFT2, BUD13, YPEL1, DMXL1, GOLT1A, SNAI3, MGAT1, MED4, TSGA10, C2orf15, CSNK1A1, NUP62, IL4I1, ATF5, ZMYND11, ZNF524, ODC1, HSD3B7, EFNB2, ERBB3, NR1H3, ACP2,
CLDN1, GAB2, PICK1, RABIF, ACAD9, SCRN3, CIRSR, DMPK, VGLL4, TSPAN33, FAM221A, ANKHD1-EIF4EBP3, ANKHD1, FAM111A, PARD6B, PRDM1, PARD6A, ACD, ANAPC7, IER5L, CRTC1, PAXIP1, GLDC, INTS9, HMBOX1,
PSMD7, LYSMD2, ITGA3, DEGS2, TMEM184C, PADI2, PDIK1L, ZFP3, RALGPS1, GPD1L, VAC14, SEMA3F, TMOD2, ATP6V0E2, INAFM2, NDUFS6, DTX2, PSMD5, POLR1D, LNX2, GRHL1, TBCCD1, DNAJB11, DPYSL4, SAXO2,
EFL1, RNF19A, MRPS34, EME2, CELF2, SLC2A8, MVK, H4C2, OLA1, VPS13A, USP10, ASB8, TMED4, TRAPPC4, RPS25, SNAI1, C2CD2L, STON2, SOD2, ARSG, CDS1, NPPB, RBM48, PEX1, DTNBP1,
TUBGCP3, METTL2A, IDNK, KIF13B, BNIP1, SNX8, UFM1, TMEM217, TBC1D22B, SLC22A31, RABEP2, TTC9, PPP1R14C, MGA, NLK, USP53, HSP90AB1, SVIP, ATP1B1, E2F5, MTHFSD, UQCRC2, DEAF1, MARCHF2, POLL,
DPCD, ASRGL1, CCDC112, TUSC2, SPAG7, LRAT, DST, DCAF1, BICD1, HID1, H2BC26, H2AC25, TTF2, GRB2, TLCD5, GET4, GSPT1, SPSB3, ADCK5, TRAPPC8, EXOC3, EXD2, FGF18, WWP2, C1GALT1,
OTUD4, TNRC6A, CFAP92, PGAM5, GMCL1, TMEM185A, RRM2B, SLC1A4, ZBTB20, TMEM125, MRS2, WRAP53, PDF, GJB2, ATP8B2, SLC16A6, PLXNA2, MTRNR2L2, EEF1E1, RPS6KL1, VPS26C, CST3, ECPAS, SNX17, EIF2B4,
IFIH1, STK17A, NUF2, CHMP7, KCNJ11, FLOT2, EPPK1, ZDHHC12, SNRK, CDK9, TCAIM, ZNF567, NDUFC1, NAA15, CARHSP1, OSGIN2, IL17D, TOM1L1, TIMM44, CLSTN1, LINC02210-CRHR1, BRF1, SPRY1, PRR14, LYSET,
MOAP1, NPDC1, SPECC1, INPP5E, GBA1, PARP16, EPRS1, MNX1, MFSD6L, TOB1, PLPBP, FIZ1, GARIN5A, EMC10, AGPS, KPRP, VDAC3, C6orf132, HAS3, SETD1A, DUS4L-BCAP29, DUS4L, COG5, SPATA2L, KRT19,
TFB1M, SOX15, PLEKHB1, FICD, POU2F1, PPP1R16A, RNF32, TIGAR, TANGO2, ARVCF, CXADR, USP14, P3H4, FKBP10, ZNF420, PRELID3B, GON4L, MACROD2, RASGRP1, WTAP, DNAJC30, BUD23, SYT11, PRMT6, CRB3,
BTBD3, ITGB4, TMEM80, VAMP2, ING3, MYO5C, USP15, DRC4, FHOD3, RTKN2, FH, PRCP, DDIAS, UNC13B, ZDHHC21, ACOT7, RAB11FIP1, KRT18, CNNM3, DBNDD1, MCAT, EPC2, OXSR1, ME2, C16orf46,
NRARP, ZCCHC18, LMTK2, ASAH1, ENO2, MPC2, DCAF6, BLTP3A, NRG3, SIMC1, PFAS, PACS2, MBP, GDPGP1, CIB1, SLC25A4, ABCA3, FUCA1, RUNX1, ZNF219, AREG, MARCHF6, FBXO15, PKP2, GALNT2,
NSUN7, TMEM253, E2F3, BCAR3, PPP1R13B, KIAA1958, TPD52, POM121L2, ATP8A1, LRRC4, WDR43, POLR3E, HEXIM1, EMX1, ESAM, SKP2, LMBRD2, PGD, HEATR6, PARP2, TRIM35, PTK2B, DPH7, ZCCHC3, PMVK,
MARCHF9, PTCHD4, KLHL36, CYB5A, ERCC1, BID, IKBKB, MYO6, HSDL2-AS1, PLSCR2, PCGF5, CYRIB, BCL7B, AKAP9, EPG5, TIMM21, OTUD7A, RSL1D1, GLIS2, SSBP2, PLEC, AP3S2, ZNF233, ELK4, RASSF7,
LMNTD2, TRIM8, NUP107, SLC25A19, APP, SRPK1, AHR, DYRK1B, FARP1, ANP32A, FBXL20, LRCH4, FBXO24, STC2, RTL6, UIMC1, AFTPH, C1orf174, PKIA, DGKD, ZDHHC2, SAMD10, MOSPD3, TMEM170B, GLS2,
RAB33B, PARP1, JTB, HOOK2, USP36, SKIL, CRY1, MAP2K1, BCAS4, SLC39A4, CLGN, C1GALT1C1, HMSD, CDK20, GRB7, TSACC, CCT3, ANKRD28, TM2D3, NFKBIA, OTUB1, TBC1D14, LRRC75A, AP1G1, RHBDL1,
WDR5B, PCBD1, KIFC2, ABCG1, FAM120AOS, FAM120A, PRKCZ, KAT2B, DEDD2, ABCB9, SAFB2, SAFB, CDKN3, ADPGK, KCNJ2, BRD7, NAB1, NAA60, NEU1, ZFTRAF1, CR1L, NSD2, SPTB, RUFY4, MEST,
PDE4D, CACUL1, SLC29A2, PDCD2, NSMCE4A, CCDC88C, METTL2B, CNPPD1, RGMB, MCRIP1, KBTBD11, VPS8, EOLA1, TRIM7, RLN2, PPARGC1A, DCLRE1C, PARD3B, TRAP1, TGDS, RLN1, SDR42E1, UBIAD1, ETFRF1, DNAI7,
RNF139, BASP1, COP1, DHX30, EFR3B, STPG1, NIPAL3, WIZ, UQCRC1, TM7SF2, INVS, ERP44, WDR37, INSIG1, SIRT7, ATAD2, CITED2, BAX, MFSD12, ZFP64, THAP3, PPP1R9A, FHOD1, TTBK2, NOM1,
ELF2, IL15RA, USP38, HSD17B7, GMDS, GOLGA1, METTL21A, TSNAXIP1, RANBP10, ASTL, FRMD5, EOMES, PIP5KL1, MAGI3, METTL1, EEF1AKMT3, NBEAL2, ZNF438, ERICH5, FZD6, PROSER1, NHLRC3, LRRFIP1, CCDC85A, MX1,
HSD17B8, USP7, MTRNR2L8, MICAL2, KSR1, BMAL1, ZNF696, MIER1, PCLO, TSPAN15, PSME1, CLK3, H2AX, ARAP1, MAP7, ALCAM, RAB3B, CAMKK2, MYBL2, GPAT3, BRD3, B4GAT1, BMAL2, SCRIB, ISG20,
PPP1R21, ORC4, MBD5, MRPL37, CYB5R5, PTGES3, OGDH, PUS1, PCDH1, SMKR1, RMND5B, CRACR2B, PIGU, PRKRA, PJVK, HINT1, STAM2, MKNK1, MEX3D, ADAM17, CSPG5, MECP2, PRORP, PPP2R3C, GOLPH3,
QTMAN, RSPH1, GTF2H5, DUSP4, SLC45A4, HOOK1, RND1, SPINT2, TERF2IP, KARS1, NUDT8, KPNA5, UBE2D2, ZNF195, OSCAR, NDUFA3, ERCC4, INSIG2, ABL2, HES6, TRIM62, DHTKD1, TUBB3, HSBP1L1, CD46,
PPP1R3E, RPRM, TMEM229B, PLEKHH1, TFRC, KCMF1, FMNL3, DOP1B, ARHGEF16, BRI3, ABCA2, EML5, CBLN1, MBD1, ABCC3, PAWR, IKZF2, KANK1, YTHDF1, SYDE2, ARG2, OSBPL3, CXCL3, BBC3, FYN,
CAPN7, ADAMTS17, MRPL38, HINT3, ARMC8, CCNL1, DUSP14, PPID, LCE1E, ATXN1, AKR1A1, NMI, BIK, LAMP1, BMP8A, ATXN7L2, CXCL2, URB2, TAF5L, JMY, MCF2L2, MORN3, IGF1R, FGFBP3, ESR2,
PPIP5K1, C2CD4A, PDE12, MCUB, CDKN2C, NHERF1, CYFIP2, SGPP2, MORC4, MNMIP1, METTL6, EAF1, SLAIN1, DDOST, TJP1, ST14, PFKP, ABLIM1, MACIR, LTA4H, DDAH2, TOP6BL, ZXDC, DHODH, MTMR12,
ZNF580, ABLIM2, TMX3, CCDC102B, SULT1A1, AP1S2, GSE1, SELENOT, PIEZO1, CHPF, EZR, HINT2, USP43, ZNF581, CCM2, DSCAM, AGAP11, TMEM45B, DYNLT2, RPAIN, NUP88, ERMARD, PLK3, USP48, C6orf136,
ANTKMT, ADIRF, ECT2, MAFA, REEP2, STAU2, IPO4, WNT9A, SLC27A2, SLC17A5, TRMT2B, PHTF1, HNRNPF, GOLPH3L, SIGIRR, LAMC1, LAMA5, NR4A2, F11R, ILDR1, SPRYD7, PAK1IP1, C6orf52, TVP23B, COX7C,
SAMHD1, SPTAN1, FKBP5, LTBP4, ARFGEF3, KDM4C, ZBTB12, RNF138, PRXL2A, ZFAND6, MAPK13, FYCO1, IL15, TMEM40, EPCAM, SEC22A, TMEM186, PMM2, CACNB3, CACNA1B, AGA, LNPEP, FAM174A, SOX30, BARHL1,
WRN, PRKAR1A, MOGS, ZSWIM4, BLOC1S2, LARP1B, PPP1R14B, RIPK2, FBLIM1, POLR1B, SNX25, HSP90AA1, CNIH3, PPP1R35, PLD5, CREBBP, ELAPOR2, CTSD, R3HCC1, CRLS1, PURG, CCDC6, HSPBP1, MAPRE2, STX18,
RPIA, PTAFR, PIP4P1, BORCS5, CDH3, MTIF3, CFAP20, ARHGEF17, CCDC93, AK7, ALDH18A1, FGF2, HAGH, FAHD1, FBXL14, VPS72, CTXN1, NMNAT3, STRADA, RTKN, ZNF839, UFC1, RICTOR, EMC9, TNFAIP8,
ITGA7, TZMP1, NR4A1, TIPARP, SERBP1, ACBD5, DCBLD1, PIGM, HECTD4, SCNN1G, RAB11FIP3, PKM, MICB, PDGFB, ADK, EIF2B2, PRR15, HSDL1, DNAAF1, IKZF5, ACADSB, M6PR, KLRG1, MTHFD2L, ITSN2,
DNAAF8, ANKS3, JPT2, MAPT, GORASP2, ZNF142, SACM1L, BCS1L, TRIM33, ZNF529, MDM2, PIDD1, PUM1, AP3M1, FOXP1, CD58, CLCC1, PLEKHA2, TMEM181, NIPA1, ZFP28, MARVELD2, TTC1, TFCP2L1, CYP26A1,
NUP160, PPP6R1, SPPL3, AP1B1, MFF, PISD, SFMBT1, CPLANE2, AGGF1, TMEM64, PLEKHA3, LURAP1L, CNRIP1, EFCAB14, ZNF184, STAMBPL1, RDH14, TMEM141, ASMTL, RUNDC1, PTGES3L-AARSD1, PTGES3L, KIF16B, CCDC39, CNOT3,
CEP68, ARHGEF10, CCPG1, PIERCE2, AHCY, PPP1CB, ARHGEF12, SBK1, VEZT, FGD6, ZNF382, NAPRT, ZC3H12C, TBC1D22A, STAMBP, SLFN5, PHOSPHO2, CFAP210, E2F7, VPS13C, MPHOSPH8, TEC, MYCL, P4HTM, POLR2D
